Organism: Homo sapiens
Source: Enrichr library ChEA 2022
Set type: target genes near binding peaks of a transcription factor in ChIP experiments
Resource: https://maayanlab.cloud/chea3/

Genes (1593):
A1CF, AADACL3, AADACL4, ABCA4, ABCD3, ABHD4, ABI1, ABL2, ABTB2, ACADM, ACADS, ACAP3, ACBD3, ACBD6, ACOT11, ACOT7, ACTL8, ACTRT2, ADAM30, ADAMTS15, ADAMTS20, ADAR, ADARB2, ADCY10, ADK,
ADM, ADO, ADORA3, ADRA2A, ADRB1, AFAP1L2, AGAP4, AGAP6, AGBL4, AGL, AGMAT, AGRN, AGTRAP, AHCYL1, AHDC1, AHNAK, AIDA, AIM2, AJAP1, AK2, AK5, AKIRIN1, AKNAD1, AKR1A1, AKR1C4,
AKR1E2, AKR7A2, AKR7A3, AKR7L, AKT3, ALDH18A1, ALDH4A1, ALG10B, ALG14, ALG6, ALKBH3, ALPL, ALX4, AMBRA1, AMOTL1, AMY1B, AMY1C, ANGPTL1, ANGPTL3, ANGPTL7, ANK3, ANKRD1, ANKRD13C, ANKRD26, ANKRD30A,
ANO1, ANO2, ANO5, ANP32E, AP3M1, APBB1IP, APCS, API5, APOBEC4, ARFGAP2, ARHGAP12, ARHGAP20, ARHGAP21, ARHGAP29, ARHGEF10L, ARHGEF11, ARHGEF16, ARHGEF19, ARID1A, ARID4B, ARID5B, ARL5B, ARMC3, ARNT, ARTN,
ASAH2, ASAP3, ASB17, ASCC1, ASCL4, ASTN1, ATAD1, ATAD3A, ATAD3B, ATAD3C, ATF6, ATF7IP, ATG16L2, ATG4C, ATM, ATP13A2, ATP1A1, ATP1B1, ATP2B4, ATP6V1G3, ATP8A2, ATPAF1, ATRNL1, ATXN2, AURKAIP1,
B3GALNT2, B3GALT2, B3GALT6, B4GALNT3, BAG3, BAMBI, BARHL2, BATF3, BCAR3, BCAS2, BCL10, BCL9, BDNF, BEND5, BEND7, BHLHE41, BICC1, BLNK, BMP8A, BMP8B, BMPR1A, BMS1, BRDT, BSDC1, BSND,
BTAF1, BTBD10, BTBD8, BTF3L4, BTRC, BUB3, C1QA, C1QB, C1QC, C1QL3, C4BPA, C8A, C8B, CA6, CACHD1, CACNA1E, CACNB2, CACYBP, CADM1, CADM3, CALML6, CAMK1D, CAMK1G, CAMK2N1, CAMTA1,
CAP1, CAPN2, CAPN8, CAPRIN1, CAPZB, CASP12, CASP9, CASQ2, CASZ1, CATSPER4, CC2D1B, CCAR1, CCDC17, CCDC18, CCDC24, CCDC27, CCDC3, CCDC30, CCDC34, CCDC6, CCDC7, CCDC81, CCDC83, CCDC91, CCND1,
CCND2, CCNL2, CCNY, CD101, CD160, CD163, CD1A, CD1D, CD2, CD244, CD247, CD34, CD44, CD52, CD53, CD55, CD58, CD5L, CD82, CDA, CDC14A, CDC42, CDC42BPA, CDC7, CDCA8,
CDCP2, CDK1, CDK11A, CDK11B, CDKN2C, CELA2A, CELA2B, CELA3A, CELA3B, CELF2, CENPF, CENPL, CEP170, CEP350, CEP57, CEPT1, CFAP144, CFH, CFHR3, CFHR5, CHD1L, CHD2, CHD5, CHI3L2, CHIA,
CHML, CHRM3, CHRM4, CITED4, CLCA1, CLCA4, CLCC1, CLCN6, CLCNKA, CLCNKB, CLDN19, CLIC4, CLNS1A, CLPB, CLSPN, CLSTN1, CMPK1, CNIH3, CNKSR1, CNN3, CNNM2, CNR2, CNST, CNTN1, CNTN2,
COG2, COL11A1, COL13A1, COL16A1, COL24A1, COL8A2, COL9A2, COMMD3, COMMD9, COMTD1, CORT, CPEB3, CPT2, CR1, CR1L, CR2, CRB1, CRCT1, CREB3L1, CREM, CRNN, CROCC, CRP, CRTAC1, CRY1,
CRYZ, CSDE1, CSF1, CSF3R, CSMD2, CSNK1G1, CTBS, CTH, CTNNA3, CTNNBIP1, CTNND1, CTRC, CTSC, CTSE, CTSS, CTTNBP2NL, CUBN, CUL2, CXCL12, CYB5R2, CYB5R5, CYP26C1, CYP2C9, CYP2J2, CYP2R1,
CYP4A11, CYP4A22, CYP4B1, CYP4X1, CYP4Z1, DAB1, DAD1, DBT, DBX1, DCAF6, DCD, DCDC1, DDAH1, DDI1, DDI2, DDOST, DDR2, DDX11, DDX20, DDX59, DEGS1, DENND1B, DENND2C, DENND2D, DEPDC1,
DERA, DFFA, DFFB, DHCR24, DHCR7, DHDDS, DHRS3, DHX9, DIO1, DIP2C, DIRAS3, DISC1, DISP1, DKK1, DKK3, DLGAP3, DMAP1, DMBT1, DMBX1, DMRTA2, DMRTB1, DNAH14, DNAJB12, DNAJC1, DNAJC11,
DNAJC12, DNAJC16, DNAJC24, DNAJC6, DNAJC8, DNALI1, DNASE2B, DNM3, DOCK1, DOCK7, DPH5, DPT, DPYD, DR1, DRAM2, DRC8, DSCAML1, DSTYK, DTL, DUSP10, DVL1, DYRK2, E2F2, EBF3, EBNA1BP2,
ECE1, ECHDC2, ECHDC3, EDEM3, EDN2, EED, EEIG2, EFHD2, EGLN1, EGR2, EIF2B3, EIF3I, EIF3M, EIF4G3, ELAVL4, ELF3, EML1, EMX2, ENAH, ENO1, ENSA, EPB41, EPC1, EPHA10, EPHA2,
EPHA8, EPHB2, EPHX4, EPS15, EPS8L3, ERI3, ERRFI1, ESPN, ESRRG, ETNK1, ETV3, ETV6, EVI5, EXO1, EXOC6, EXOSC10, EXT2, EXTL1, EXTL2, EYA3, F11R, F13B, F3, FAAH, FABP3,
FAF1, FAM107B, FAM131C, FAM13C, FAM151A, FAM163A, FAM167B, FAM168A, FAM171A1, FAM177B, FAM181B, FAM20B, FAM25C, FAM43B, FAM53B, FAM76A, FAM76B, FAM78B, FAM89A, FANCF, FAR1, FARP1, FASLG, FAT3, FBLIM1,
FBXO2, FBXO28, FBXO42, FBXO44, FBXO6, FCGR1A, FCGR2A, FCHSD2, FCRL2, FCRL3, FCRL4, FCRL5, FGD4, FGF14, FGGY, FGR, FH, FHAD1, FHL3, FIGNL2, FLG, FMN2, FMO3, FMOD, FNBP1L,
FNDC5, FOXD2, FOXD3, FOXE3, FOXI2, FOXJ3, FOXN4, FRMD4A, FRMPD2, FRRS1, FTH1, FUBP1, FZD4, G2E3, GAB2, GABRD, GAD2, GADD45A, GAL, GALNT2, GATA3, GATAD2B, GBF1, GBP1, GBP2,
GBP4, GBP5, GBP6, GCLM, GDAP2, GDI2, GDPD4, GFI1, GFRA1, GHITM, GIPC2, GJA4, GJA5, GJA8, GJA9, GJB4, GJB5, GJD4, GLIS1, GLMN, GLUL, GMEB1, GNAI3, GNB1, GNG12,
GNG4, GNG5, GNL2, GOLGA7B, GOLT1A, GON4L, GORAB, GPA33, GPATCH2, GPBP1L1, GPHRA, GPN2, GPR137B, GPR153, GPR157, GPR158, GPR161, GPR25, GPR26, GPR3, GPR37L1, GPR52, GPR88, GPSM2, GPX7,
GRAMD1B, GREM2, GRHL3, GRIA4, GRID1, GRIK3, GRIK4, GTF2B, GUCA2A, GUCA2B, GUCY1A2, GXYLT1, H6PD, HABP2, HAO2, HCRTR1, HDAC1, HECTD2, HELB, HERC4, HES2, HES3, HES4, HES5, HEYL,
HFM1, HHAT, HHEX, HHIPL2, HIVEP3, HK1, HLX, HMCN1, HMGB4, HMGN2, HMX3, HNRNPCL1, HNRNPR, HNRNPU, HOOK1, HP1BP3, HPCAL4, HRNR, HS2ST1, HSD17B12, HSD17B7, HSD3B1, HSD3B2, HSPB7, HSPG2,
HTR1D, HTR6, HTR7, HYI, ICMT, ID3, IDE, IER5, IFFO2, IFI16, IFI44, IFI44L, IFI6, IFT25, IGFN1, IGSF21, IGSF3, IKBKE, IL12RB2, IL15RA, IL22RA1, IL23R, IL2RA, IL6R, ILDR2,
INCENP, INPP5B, INPP5F, INSC, INSL5, INTS3, INTS7, IPMK, IRF2BP2, ISG15, ITGA8, ITGB1, ITGB3BP, ITIH5, ITPKB, IVL, IVNS1ABP, JAK1, JAM3, JMJD1C, JRKL, JUN, KANK4, KATNAL1, KCNA2,
KCNA3, KCNA4, KCNAB2, KCNC1, KCNC2, KCNC4, KCND3, KCNH1, KCNK1, KCNK2, KCNMA1, KCNN3, KCNQ1, KCNQ4, KCNT2, KCTD3, KDM1A, KDM2B, KDM4A, KDM5B, KHDRBS1, KIAA0040, KIAA0319L, KIAA1217, KIAA1614,
KIAA2013, KIF14, KIF17, KIF1B, KIF20B, KIF21B, KIF26B, KIF2C, KIF5B, KIFAP3, KIRREL3, KITLG, KLC2, KLF17, KLF6, KLHDC7A, KLHDC8A, KLHL17, KLHL21, KLHL27, KMO, KNCN, KPNA6, KRTAP5-11, KTI12,
KTN1, L1TD1, LAMC1, LAMC2, LAPTM5, LARP4B, LBR, LCE5A, LCOR, LDB3, LDLRAD1, LDLRAD2, LDLRAP1, LEPROT, LGALS8, LGR6, LHPP, LHX4, LHX8, LHX9, LIN28A, LMO2, LMO3, LMO4, LMX1A,
LOXL4, LPAR3, LPGAT1, LRIG2, LRP8, LRRC18, LRRC39, LRRC40, LRRC41, LRRC42, LRRC47, LRRC52, LRRC55, LRRC7, LRRC8B, LRRC8C, LRRC8D, LRRIQ3, LRRN2, LRRTM3, LSM10, LUZP1, LUZP2, LY9, LYPLA2,
LYPLAL1, LYST, LYZL1, LYZL2, LZIC, MACF1, MAD2L2, MAEL, MAGI3, MAGOH, MAN1A2, MAN1C1, MANEAL, MAP1LC3C, MAP3K6, MAP3K8, MAP7D1, MAPK8, MARCKSL1, MARK1, MASP2, MAST2, MATN1, MBL2, MCOLN2,
MCOLN3, MDM4, ME3, MEAF6, MECR, MED18, MEGF6, MEIG1, MFAP2, MFN2, MFSD2A, MGMT, MIB2, MICAL2, MIER1, MIIP, MINPP1, MIXL1, MKI67, MKX, MLLT10, MMEL1, MMP23B, MMRN2, MNDA,
MON2, MORN1, MPL, MPP7, MPZL1, MRGPRE, MRPL20, MRPL37, MRTO4, MSH4, MSRB2, MSTO1, MTF1, MTF2, MTHFR, MTMR11, MTNR1B, MTOR, MTPAP, MTR, MUL1, MUTYH, MXI1, MXRA8, MYBPHL,
MYCBP, MYEOV, MYO3A, MYO7A, MYOC, MYOF, MYOM3, MYPN, MYSM1, NADK, NARS2, NASP, NAV1, NBL1, NBPF1, NBPF10, NBPF14, NBPF15, NBPF3, NBPF4, NBPF6, NCAM1, NCF2, NDUFA12, NDUFS5,
NEBL, NECAP2, NEGR1, NEK2, NEK7, NELL1, NELL2, NENF, NEXN, NFASC, NFIA, NFKB2, NFYB, NGF, NHLH2, NHSL3, NID1, NINJ2, NIPAL3, NKAIN1, NKX6-2, NME7, NMNAT1, NMNAT2, NMT2,
NOC2L, NOC3L, NOL9, NOTCH2, NPHP4, NPHS2, NPL, NPPA, NPPB, NPS, NR5A2, NRG3, NRP1, NSMCE4A, NSUN4, NSUN6, NT5C1A, NT5DC3, NTNG1, NUAK2, NUDC, NUDT5, NUF2, NUP133, NUP210L,
NUP98, OAT, OBSCN, ODF2L, OIT3, OLFM3, OLFML1, OLFML2B, OLFML3, OMA1, OPN4, OPRD1, OPTC, OPTN, OR10J1, OR10J5, OR4C12, OR4F3, OR4F5, OR5AK2, OR5AN1, OR6Y1, OR9Q1, OSBPL9, OSCP1,
OTUD1, OTUD3, OTUD7B, P4HA1, PABPC4, PACS1, PADI1, PADI2, PADI3, PADI4, PADI6, PAFAH2, PALMD, PANK4, PAPPA2, PAPSS2, PAQR7, PARD3, PARK7, PARP1, PARVA, PAX7, PAX9, PBX1, PCBD1,
PCDH15, PCGF5, PCSK9, PDE3A, PDE3B, PDE4B, PDE4DIP, PDHX, PDIK1L, PDLIM1, PDPN, PDSS1, PDZK1, PDZK1IP1, PDZRN4, PEF1, PER3, PEX10, PEX14, PFKFB3, PFKP, PGBD5, PGD, PGM1, PHACTR4,
PHC2, PHF13, PHF21A, PHGDH, PHOX2A, PHTF1, PHYHIPL, PIGC, PIGK, PIGM, PIGV, PIK3CD, PIK3R3, PINK1, PIP4K2A, PIP5K1A, PITRM1, PIWIL4, PKN2, PKNOX2, PKP1, PLA2G12B, PLA2G2A, PLA2G2C, PLA2G2D,
PLA2G2E, PLA2G2F, PLA2G4A, PLA2G5, PLCE1, PLCG2, PLCH2, PLD5, PLEKHA7, PLEKHG5, PLEKHM2, PLEKHN1, PLEKHO1, PLOD1, PLXDC2, PLXNA2, PMVK, PNRC2, PODN, POGK, POLD3, POLL, POLR3B, POU2AF1, POU2F1,
POU3F1, PPCS, PPFIBP1, PPHLN1, PPIAL4C, PPIAL4D, PPIAL4E, PPIAL4G, PPIE, PPIH, PPP1R12B, PPP1R15B, PPP1R3C, PPP1R8, PPP2R2D, PPP2R5A, PPT1, PRAMEF1, PRAMEF10, PRAMEF11, PRAMEF12, PRAMEF14, PRAMEF15, PRAMEF17, PRAMEF19,
PRAMEF20, PRAMEF22, PRAMEF4, PRCP, PRDM16, PRDM2, PRDX6, PRELP, PRG4, PRKAA2, PRKAB2, PRKACB, PRKCQ, PRKCZ, PRKG1, PRLHR, PRMT3, PRMT6, PROX1, PRPF18, PRPF38A, PRRX1, PRSS23, PRSS38, PRTFDC1,
PSAP, PSEN2, PSMB2, PSPC1, PTAFR, PTBP2, PTCH2, PTCHD3, PTER, PTF1A, PTGER3, PTGFR, PTGFRN, PTGS2, PTHLH, PTP4A2, PTPN14, PTPRC, PTPRF, PTPRR, PTPRU, PUM1, PUSL1, PYHIN1, QSOX1,
RAB11FIP2, RAB18, RAB3B, RAB3GAP2, RAB42, RAB4A, RABGAP1L, RABGGTB, RAD54L, RAG2, RALGPS2, RAP1A, RAP1B, RAP1GAP, RASAL2, RASGEF1A, RASSF10, RASSF9, RAVER2, RBBP4, RBM15, RBM34, RBMXL1, RBMXL2, RBP7,
RC3H1, RCAN3, RCC1, RCC2, RCN1, RCOR3, RCSD1, RD3, REEP3, RER1, RERE, RET, RGR, RGS1, RGS13, RGS18, RGS2, RGS21, RGS4, RGS5, RGS7, RGS8, RGSL1, RHBDL2, RHCE,
RHD, RHOBTB1, RHOU, RIMKLA, RIMS3, RLF, RNASEL, RNF11, RNF115, RNF169, RNF186, RNF187, RNF19B, RNF2, RNF207, RNF220, RNLS, RNPC3, ROR1, RPA2, RPAP2, RPE65, RPF1, RPL11, RPL22,
RPRD2, RPS24, RPS27, RPS6KA1, RPS6KC1, RPS8, RPTN, RRAGC, RRAS2, RRM1, RRP15, RSBN1, RSF1, RSPO1, RSU1, RTKN2, RUMY1, RUMY2, RUMY4, RUNX3, RWDD3, RXRG, RYR2, S100A6, S100PBP,
S1PR1, SAMD11, SAMD13, SASS6, SCMH1, SCN8A, SCNN1D, SCP2, SCYL3, SDC3, SDCCAG8, SDF4, SDHB, SEC16B, SEC22B, SEC23IP, SELP, SEMA6C, SEPHS1, SERBP1, SERGEF, SERINC2, SERTAD4, SESN2, SESN3,
SF3A3, SFMBT2, SFN, SFPQ, SGIP1, SGMS1, SH2D4B, SH2D5, SH3BGRL3, SH3GLB1, SH3PXD2A, SHANK2, SHE, SIK2, SIPA1L2, SIRT1, SKI, SLAMF6, SLC15A1, SLC16A1, SLC16A7, SLC16A9, SLC19A2, SLC1A2, SLC1A7,
SLC22A11, SLC22A15, SLC25A24, SLC25A33, SLC25A34, SLC26A9, SLC27A3, SLC29A3, SLC2A1, SLC2A5, SLC2A7, SLC30A10, SLC30A2, SLC30A7, SLC35A3, SLC35D1, SLC35F2, SLC35F3, SLC38A2, SLC38A4, SLC39A12, SLC41A2, SLC44A3, SLC44A5, SLC45A1,
SLC5A12, SLC5A9, SLC6A17, SLC6A9, SLC7A1, SLC9A1, SLCO1A2, SLCO2B1, SLFNL1, SLIT1, SLK, SMAP2, SMG7, SMNDC1, SMPDL3B, SMYD2, SMYD3, SNIP1, SNRNP40, SNRPE, SNX27, SNX7, SOAT1, SORBS1, SORCS3,
SORT1, SOX5, SOX6, SPAG17, SPAG6, SPATA1, SPATA13, SPATA17, SPATA19, SPATA21, SPATA6, SPEN, SPOCD1, SPOCK2, SPPL3, SPSB1, SPTA1, SRGAP2, SRM, SRRM1, SSBP3, SSU72, SSX2IP, ST3GAL3, ST6GALNAC3,
ST6GALNAC5, ST7L, ST8SIA6, STAM, STIL, STK24, STK33, STK40, STMN1, STX12, STX6, STXBP3, SUCLA2, SUSD4, SVIL, SVIP, SWAP70, SYCP1, SYDE2, SYF2, SYNC, SYT13, SYT14, SYT2, SYT6,
SYTL1, SYTL2, TACSTD2, TADA1, TAF12, TAF3, TAL1, TARDBP, TARS2, TAS1R1, TAS1R2, TAS1R3, TBC1D12, TBCE, TBCEL, TBX15, TBX3, TCEA3, TCERG1L, TCHHL1, TDRD5, TEAD1, TEKT2, TESK2, TET1,
TFAP2E, TFB2M, TGFB2, TGFBR3, THAP3, THEM4, THNSL1, THRAP3, TIE1, TIMM23, TINAGL1, TLL2, TLR5, TM2D1, TMCO2, TMCO4, TMED5, TMEM125, TMEM126B, TMEM200B, TMEM201, TMEM222, TMEM26, TMEM278, TMEM39B,
TMEM50A, TMEM51, TMEM52, TMEM53, TMEM54, TMEM61, TMEM69, TMEM72, TMEM82, TMPO, TMPRSS5, TNFRSF14, TNFRSF18, TNFRSF1B, TNFRSF25, TNFRSF4, TNFRSF8, TNFRSF9, TNFSF18, TNFSF4, TNKS2, TNN, TNNI3K, TNR, TOR1AIP1,
TOR1AIP2, TP53BP2, TP73, TPCN2, TPRG1L, TRAF3IP3, TRAF6, TRAPPC3, TRIM11, TRIM29, TRIM33, TRIM45, TRIM62, TRIM63, TRIM8, TRIT1, TRNAU1AP, TRNP1, TSEN15, TSHB, TSLIG1, TSPAN11, TSPAN18, TSPAN2, TSSK3,
TTC12, TTC13, TTC22, TTC39A, TTC4, TTF2, TTLL10, TTLL7, TXLNA, TYW3, UBE2J2, UBE2T, UBE2U, UBE4B, UBIAD1, UBR4, UBXN10, UBXN11, UCHL5, UCK2, UCN3, UCP3, UFM1, UNC5B, UNC93B1,
UPF2, UQCRH, UQCRHL, URB2, UROD, USH2A, USP1, USP24, USP33, USP35, USP48, USP6NL, UTS2, VAMP3, VAMP4, VANGL1, VANGL2, VAV3, VCAM1, VIM, VPS13D, VPS45, VTCN1, VWA5B1, WAC,
WARS2, WASF2, WDFY4, WDR26, WDR3, WDR47, WDR64, WDTC1, WLS, WNT11, WNT2B, WNT4, WNT9A, XCL1, XCL2, XKR8, XPNPEP1, XPR1, YBX1, YIPF1, YRDC, YTHDF2, ZBTB17, ZBTB40, ZBTB48,
ZBTB8A, ZBTB8B, ZC3H12A, ZC3H12C, ZCCHC17, ZDHHC18, ZEB1, ZFYVE9, ZMIZ1, ZMPSTE24, ZMYM1, ZMYM2, ZMYM4, ZMYM6, ZMYND11, ZMYND12, ZNF281, ZNF326, ZNF33B, ZNF362, ZNF365, ZNF436, ZNF438, ZNF487, ZNF503,
ZNF593, ZNF644, ZNF648, ZNF678, ZNF683, ZNF684, ZNF691, ZNF697, ZNHIT6, ZP4, ZRANB1, ZRANB2, ZSCAN20, ZSWIM5, ZWINT, ZYG11A, ZYG11B, ZZZ3

Set: NFYB 21822215 ChIP-Seq K562 Human
Study: PMID:21822215
